# JRK (Jrk helix-turn-helix protein)

Organism: Homo sapiens
Source: ChEA3 tissue library, circulatory
Content: genes co-expressed with the factor in samples of this tissue

Co-expressed genes (300):
EHMT1, ZFYVE26, ZZEF1, INVS, TEP1, CUL9, AGO1, NUMA1, HECTD4, POFUT3, WDR33, CEP192, CDAN1, CICP14, RTEL1-TNFRSF6B, HERC1, CABIN1, ZNF74, DNAH1, ZNF236, CYP2T1P, ZXDC, TBC1D8, AMBRA1, RNF169,
PGS1, RBSN, TUBGCP6, ZNF346, TBC1D16, NOD1, MTHFR, GFOD2, RAF1, WDFY3, RTEL1P1, BCAS3, TYRO3P, MPDZ, SPTBN1, TAF1, ABCB9, KHNYN, WASH5P, KRT18P57, NSD1, FAT4, HERC2, TRMT44, DGLUCY,
FAM53B, DIDO1, PPP1R26P1, MAP3K3, ZBED1, LIMD1, ZSCAN25, AP000347.2, RP11-5N19.3, CTD-2522E6.4, PTPN20, SETDB1, DHX8, KIF13B, DNAAF9, TBC1D14, HEATR5B, RP11-603K19.1, HTT, AP004289.1, MACF1, RAB11FIP1P1, BRF1, DCHS1, UNC13B,
KALRN, ZNF619, SFXN5, BIRC6, NDUFA3P2, DIP2A, WDR27, AP004290.1, BCR, CTB-20D2.1, CEP295NL, MEGF11, CTPS2, ARHGEF12, RPS6KL1, HDAC6, RP11-631M21.7, CTD-2540L5.9, DIS3L2, AC003989.4, STAG3L5P, CTC-250P20.1, DCDC2B, EHMT2, KRT18P31,
MTMR4, RP11-252A24.2, RP11-214J9.1, RP11-17E4.1, HUWE1, ALG12, ZNF235, RP3-522J7.5, RP11-1174L13.2, MTMR3, MAPK14, RP11-801G16.2, MGAT5, IFT122, ZNF460, FCSK, TRAPPC9, SLC26A1, KLHL3, INSL6, MROH1, SLC22A25, ZNF71, RP11-169K17.2, RP11-162P23.2,
AHNAK, PEX26, PLEKHM1P1, MAN2C1, DOCK1, NDUFA9P1, WDR7, PRDM11, SAMD11P1, CDHR5, RP11-239C9.1, MDN1, SDHA, FRYL, RP4-728D4.3, DENND4C, WDR13, STAT5B, PPP1R26, RP11-124L9.1, B3GALNT2, FBXW4P1, DENND3, MAP3K12, AC093724.2,
ZNF510, ERVFRD-1, RP11-430C7.2, LIG3, MYORG, STAB1, KDM3B, GARRE1, PRDX2P3, MMS19, TMEM63A, AC003989.3, TBC1D5, AC002543.2, AMT, RP11-211A18.1, PRR14L, ZNF75D, STARD8, POLHP1, RP11-160A9.3, CAND2, RP11-117N2.2, AFDN, ZNF496,
SGSM2, TBC1D29P, ARHGAP31, NANOGP5, LAMA3, POGK, GTF3C1, TECPR1, PRELID1P3, ZBTB40, MAMDC4, HYAL2, ZNF544, INPP4A, SMG1P5, OSTCP8, TAS2R50, TBC1D1, TAS2R43, ZNF792, UTRN, PCGF3, EEF2K, RP11-544M22.13, RP11-106E7.1,
C20orf204, RP11-175B9.2, RPL12P31, NISCH, PFKM, MRPS6P2, PI4KA, ANO2, BLTP2, AC066692.3, CYP51A1P3, DNAH11, CASTOR2, MINDY1, EVA1C, KRT8P44, DOCK9, RP11-277I20.2, NR2C2, RAD51D, THADA, PLCG1, POLG, CLEC16A, PHKA2,
CTD-2381F24.1, GSTM3P2, CTD-2566J3.2, NIP7P3, SPECC1L, TBCK, FBXO31, AC130709.1, MLLT6, RHOBTB2, KRT18P60, PPP1R1AP1, ANKRD9, HMBOX1, TRRAP, THAP11, CTC1, L3MBTL1, ZXDA, SMG1P3, VPS13C, PHB1P12, RGS12, UBR5, RP11-731D1.1,
SBF1, POLM, SIPA1, CERK, ARFRP1, MAPK6P3, RDH16, NCOR1, RBM15, CTBP2P8, TYK2, FOCAD, ZC3H10, NEURL4, ADGB, VPS13D, EPB41L5, ADD1, CSPG4P11, SRMP2, MTND1P32, DDX18P1, SLC27A1, GBGT1, AARS2,
FLNB, TRIP12, AC006994.1, SMG1P6, FDPSP7, MOCS1, CAPN10, AC096921.2, DYNC1H1, TANC1, PCCA, MTOR, MRTFB, TRIM65, TAS2R12P, DNHD1, EDDM3CP, PSMD10P1, ACTG1P10, CLPB, BLTP1, ELMO1, USP19, DUTP7, WTIP
